GO term: ribonuclease P activity
Species: Saccharomyces cerevisiae S288C
Database: Gene Ontology annotations
Description: Catalysis of the endonucleolytic cleavage of RNA, removing 5' extra nucleotides from tRNA precursor.
Identifier: GO:0004526
Synonyms: RNase P; tRNA 5' leader endonuclease activity
Parent terms: is a tRNA-specific ribonuclease activity; is a RNA endonuclease activity producing 5'-phosphomonoesters, hydrolytic mechanism
Aspect: molecular function
Evidence codes: IBA biological aspect of ancestor; IDA direct assay; IEA electronic annotation; IMP mutant phenotype

Genes annotated directly (12):
- POP1 (ribonuclease P/MRP protein subunit POP1): contributes to, IMP PMID:16618965; IBA | enables, IEA
- POP3 (Pop3p): contributes to, IMP PMID:9029160; IBA
- POP4 (RNase P/RNase MRP complex subunit): contributes to, IMP PMID:9085845
- POP5 (RNA-binding protein POP5): contributes to, IDA PMID:9620854; IMP PMID:9620854 | enables, IEA
- POP6 (ribonuclease P/MRP protein subunit POP6): contributes to, IMP PMID:9620854 | enables, IEA
- POP7 (ribonuclease P/MRP protein subunit POP7): contributes to, IDA PMID:9620854; IMP PMID:9620854; IBA | enables, IEA
- POP8 (ribonuclease P): contributes to, IDA PMID:9620854; IMP PMID:9620854; IBA | enables, IEA
- RPM1 (ncRNA): contributes to, IDA PMID:8366116
- RPM2 (ribonuclease P): contributes to, IDA PMID:8366116 | enables, IEA
- RPP1 (RNA-binding RNA processing protein RPP1): contributes to, IMP PMID:9353260; IMP PMID:9620854 | enables, IEA
- RPR1 (ncRNA): contributes to, IDA PMID:19095620; IMP PMID:1990278; IDA PMID:9620854 | enables, IEA
- RPR2 (ribonuclease P protein subunit RPR2): contributes to, IDA PMID:19095620 | enables, IEA

Complexes and other annotated entities (2):
- Mitochondrial ribonuclease P complex: enables, IDA PMID:8366116
- Nucleolar ribonuclease P complex: enables, IDA PMID:22167472
